Organism: Mus musculus
Source: CellMarker 2.0
Tissue: Bone marrow
Condition: Sarcoma

Marker genes (2):
- Mrc1 (mannose receptor, C type 1): experiment (PMID 33335088)
- Ptgs2 (prostaglandin-endoperoxide synthase 2): experiment (PMID 33335088)

Cell type: Immunosuppressive macrophage, Bone marrow, Sarcoma
Papers: Single cell analysis reveals distinct immune landscapes in transplant and primary sarcomas that determine response or resistance to immunotherapy. Nature communications 2020 (PMID 33335088)
